ZIC5 (Zic family zinc finger 5)
Homo sapiens, ChEA3 tissue library, upper GI

Content: genes co-expressed with the factor in samples of this tissue

Co-expressed genes (300):
CPLX1, EXTL1, NPM1P4, CDC25A, RP11-1036F1.1, RP1-232L22__A.1, ENO1P2, NF1P8, SERPINB6, SPDYE7P, COLEC10, CYP26C1, AC021106.1, ZNF488, EFNA2, NAPRT, RP11-80H5.5, NPY4R, CCDC87, HOXA11, RP11-603B24.2, RP3-418A9.3, GPR75-ASB3, ZDHHC8BP, PKMP1,
F8A3, RAB19, SKOR2, ZFHX3, NUTM2G, IRAK1, PPP1R17, TOR4A, ATP5F1B, SP8, THEM6, EPPK1, NOVA2, NR2F6, TRMT6, NOP2, INTS1, PLEC, ZNF598, TEKTIP1, RETNLB, MRPL49, YWHAB, KLK4, PTH2,
MANEAL, GRIN1, DUX4L9, RPL5P25, AC093162.5, HCRT, HOXC12, FIBCD1, PFN3, AC013268.3, USP9YP13, UGT1A3, AURKA, RP11-110J1.2, ANO7, PTBP3, CFL1, RP11-451M19.2, ACOT7, ETV2, HAND1, IGHV3-72, UBE2FP1, LETM1P2, DGKZP1,
VAV2, PIGR, OGDHL, RP1-4G17.5, RABL6, SAPCD2, RET, ATP5F1BP1, NSMF, RP11-157L10.1, TSSK6, RP11-766H1.1, HOXA10, MAB21L2, CEND1, PTGDR, ARHGEF16, CDC25B, SRP9P1, RP11-578O24.2, AAR2, LPCAT1, NDOR1, ATP2A3, ARHGAP23,
TRIM28, AC129492.1, C17orf100, SACK1D, RP11-229P13.27, ANAPC2, CFAP300, ANXA2P1, NRG1, LIMK2, DEFA5, HGH1, PSKH1, TEDC1, LRFN4, IPO7P2, LRRC45, RP11-767N6.2, CCT5, RP11-77K12.1, ANP32AP1, SMG7, CCT6A, NGEF, ATIC,
PRB3, NRARP, CEP170B, TRPC4AP, NTSR1, U2AF2, WIZ, SPR, PLCB3, RP11-293I14.2, VAX2, SSU72L2, MBOAT7, POM121, MICAL3, EIF3B, COL8A2, HOXD11, CLUH, ZNF511-PRAP1, YWHAG, CPNE7, RP11-334A14.2, TRAPPC10, USP35,
TNRC18, FSCN1, XRCC6P2, AGRN, RP11-641C17.1, HOXD13, CCT5P2, RP11-244F12.1, IQCJ-SCHIP1, CES3, SSU72L5, MARS1, RPRD1B, AL021546.6, DADB-127H9.10, RP11-497H16.5, SLC9A3P2, REXO1, EIF5A, ITGA6, KB-1683C8.1, AP1S1, RP11-141C7.3, GCN1, MYO1D,
ITGB4, HNRNPA3P12, TEX19, IGLV2-14, FASN, EIF4H, NEK2P4, HMX1, GOLGA2, TSSK5P, POTEF, KPNA2, RP11-386M24.1, IGLV8-61, ANO1, PXN, HMGA1P1, HDGF, RP11-989E6.13, CDSN, SURF4, PLK1, SNRPFP1, GJA3, TMEM238,
IGKV1D-13, DEFA6, RP11-493E3.1, ULBP3, GAPDHP46, IGHV3-49, YWHAZP2, PPP1R26, ACTBP1, NDC1, RP11-262H14.5, YBX1P2, YWHAE, KRT9, RP11-382N13.3, SSTR5, IGHV4-61, TAGLN2, COL17A1, IGLV2-5, ALG1L8P, ABCA2, TLX1, IGLV1-40, IGHV3-19,
SENP3-EIF4A1, IGHA1, MYBL2, SPINDOC, YWHAQ, ACTBP2, IGLV1-41, IGLV4-69, XRCC5, HOXC10, KRT8P14, IGLV2-23, UBQLN4P1, OR2AG2, HSPD1P5, IGHV3-30, IGKV6-21, FOXD2, ACTL8, IGLV1-36, RANGAP1, IGLV4-60, MST1R, IGHV3-53, IGLC2,
FOXM1, CRIP3, RP11-5A19.5, IGHV1-24, IGHJ3P, IGHV6-1, IGLV3-21, IGHM, IGLV1-44, FCGBP, RPS6KA4, SLC7A8, ALX4, PKMP5, GSG1L, PTGES2, IGHV3-21, PFN1, XRCC6P5, IGHV3-20, SMG5, IMPDH1, EIF4A1P8, CABIN1, IGHV4-34,
XPR1, LHX3, WDR5, RP11-565P22.6, KRT8P18, IGLV10-54, LGALS3BP, NUP210, PROB1, STUM, IGHV3-11, IGKV3-20, LMNA, IGHV1-46, IGKV1D-39, TOMM34, MTCH2, CAPN15, CAV1, RAVER1, SCD, PVRIG2P, RP11-1035H13.3, CA7, MYH9
